zinc:proton antiporter activity
Homo sapiens, Gene Ontology annotations

Enables the transfer of zinc from one side of a membrane to the other according to the reaction: H+(out) + Zn2+(in) = H+(in) + Zn2+(out).

Identifier: GO:0140826
Parent terms: is a zinc ion transmembrane transporter activity; is a metal cation:proton antiporter activity
Aspect: molecular function
Evidence codes: EXP inferred from experiment; IC inferred by curator; IDA direct assay; IEA electronic annotation; IMP mutant phenotype; ISS sequence or structural similarity

Genes annotated directly (6):
- SLC11A1 (solute carrier family 11 member 1): enables, EXP PMID:11237855
- SLC30A5 (solute carrier family 30 member 5): enables, EXP PMID:19366695; IDA PMID:19366695; EXP PMID:22529353
- SLC30A9 (solute carrier family 30 member 9): enables, EXP PMID:28334855; EXP PMID:34397090; EXP PMID:34433664
- SLC30A1 (solute carrier family 30 member 1): enables, IDA PMID:33996761; IMP PMID:39111308; IMP PMID:39390258; ISS; 1 more
- SLC30A8 (solute carrier family 30 member 8): enables, IDA PMID:32723473
- SLC30A2 (solute carrier family 30 member 2): enables, IC PMID:19496757; IDA PMID:30893306

Shown not to apply (1):
- SLC30A6 (solute carrier family 30 member 6): enables, IDA PMID:19366695
